microRNA set: GO0006622 protein targeting to lysosome
Species: Homo sapiens
Database: miEAA, miRWalk GO mature

microRNAs (30):
hsa-let-7b-5p, hsa-miR-1-3p, hsa-miR-100-5p, hsa-miR-101-3p, hsa-miR-103a-3p, hsa-miR-106b-5p, hsa-miR-10b-5p, hsa-miR-124-3p, hsa-miR-128-3p, hsa-miR-148b-3p, hsa-miR-16-5p, hsa-miR-185-5p, hsa-miR-193a-3p, hsa-miR-193b-3p, hsa-miR-21-5p, hsa-miR-214-3p, hsa-miR-221-3p, hsa-miR-222-3p, hsa-miR-25-3p, hsa-miR-30c-5p, hsa-miR-324-3p, hsa-miR-365a-3p, hsa-miR-375-3p, hsa-miR-421, hsa-miR-423-5p,
hsa-miR-590-3p, hsa-miR-615-3p, hsa-miR-7-5p, hsa-miR-92a-3p, hsa-miR-96-5p
